Organism: Xenopus laevis
Source: Gene Ontology annotations
Aspect: molecular function
Evidence codes: IEA electronic annotation

Genes annotated directly (2):
- slc13a2.L (solute carrier family 13 member 2L homeolog): enables, IEA
- slc13a2.S (solute carrier family 13 member 2 S homeolog): enables, IEA

GO term: C4-dicarboxylate transmembrane transporter activity
Enables the transfer of C4-dicarboxylate from one side of a membrane to the other.
Identifier: GO:0015556
Parent terms: is a dicarboxylic acid transmembrane transporter activity
